Organism: Caenorhabditis elegans
Source: WormEnrichr library GO Biological Process 2018
Set type: genes annotated to a Gene Ontology biological process

Genes (15):
aipl-1, cls-1, cpna-1, mig-2, pat-3, pat-4, pat-6, spas-1, unc-15, unc-22, unc-60, unc-73, unc-78, unc-89, Y71H2AM.12

Gene list: positive regulation of supramolecular fiber organization (GO:1902905)
